otic placode formation
Danio rerio, FishEnrichr library Phenotype GeneRIF

Set type: genes linked to the term through PubMed papers that mention both

Genes (12):
- fgf3 (fibroblast growth factor 3)
- pax8 (paired box 8)
- sox3 (SRY-box transcription factor 3)
- rln1 (relaxin 1)
- foxi1 (forkhead box i1)
- dlx3b (distal-less homeobox 3b)
- pax2a (paired box 2a)
- fgf10a (fibroblast growth factor 10a)
- fgf8a (fibroblast growth factor 8a)
- sox2 (SRY-box transcription factor 2)
- fgf10b (fibroblast growth factor 10b)
- sparc (secreted protein, acidic, cysteine-rich (osteonectin))
